# PMC7689163-mmc4.xlsx-Cluster3vs4-TP53 NS TP53

Organism: Homo sapiens
Source: Enrichr library Rummagene transcription factors
Set type: gene sets mined from supplementary tables of open-access papers
Resource: https://rummagene.com/

Genes (294):
ACACB, ACSF2, ACTB, ADA, AKT3, ALB, ALDOA, ANLN, ANXA1, APP, ARL6IP1, ARRB1, ARRB2, ASF1B, ASPM, ATAD2, ATL3, AURKA, AURKB, BCL2L11, BIK, BIRC5, BOK, BRCA2, BUB1,
BUB1B, C1QC, CALU, CARD10, CARHSP1, CASP1, CASP3, CAV2, CCL18, CCL3, CCL3L1, CCL3L3, CCL4, CCL4L1, CCL4L2, CCNA2, CCNB1, CCNB2, CCNE1, CCNE2, CCNF, CDC20, CDC25B, CDC25C, CDC34,
CDC6, CDC7, CDK1, CDK2, CDKN1A, CDKN2A, CDKN2D, CDKN3, CDT1, CEBPA, CENPA, CENPE, CENPF, CEP55, CFLAR, CHEK1, CHEK2, CKAP2, CKS1B, CKS2, CLIC4, CMBL, COL18A1, COQ4, CSF1R,
CSRP1, CTIF, CXCL1, CXCL10, CXCL2, CXCL3, DBF4, DCK, DDIAS, DDIT3, DDIT4L, DEK, DHFR, DHFR2, DLGAP5, DNMT1, DNMT3A, DRAM1, DSN1, DTYMK, DUT, E2F1, E2F2, E2F8, EGR2,
EIF2B1, EPAS1, EPHA2, ESPL1, EXO1, EZH2, FAM3C, FANCI, FDFT1, FDXR, FEN1, FIGNL1, FKBP1B, FOXM1, FXYD3, GABPA, GADD45B, GATM, GLIPR1, GLS2, GMNN, GPD1, GPM6B, GPR157, GPR160,
GPX3, GRB2, GSN, GSR, GTSE1, H2AX, H2AZ1, HJURP, HLA-DQA1, HLA-DQA2, HMGB2, HMMR, ID1, ID2, IDH1, IFI30, IGF1R, IGF2BP2, IL1B, INPP4A, IRF5, IRF8, ITGA2B, ITGB5, KCNN4,
KIF22, KIF23, KIFC1, KITLG, KMT2D, KNTC1, LAMA5, LBR, LDHA, LDLR, LSP1, MAD2L1, MAFB, MAP4, MAPK12, MCM2, MCM3, MCM4, MCM5, MCM6, MCM7, MELK, MIS18A, MIS18BP1, MKI67,
MSH2, MST1, MST1L, MTF2, MVK, MVP, MYBL1, MYBL2, MYH10, MYL4, MYO10, NCAPD3, NCAPG, NCAPH, NDC80, NEK2, NOL3, NOTCH1, NPHP4, NPTX1, NUSAP1, PAICS, PALLD, PBK, PCBP4,
PCNA, PDLIM1, PDLIM5, PDP1, PDS5A, PFKFB1, PIK3CD, PLK1, PMS2, POLA1, POLD1, POLD2, PPM1D, PRC1, PRELID1, PRIM1, PSRC1, PTPN6, PTPRE, RAC2, RACGAP1, RAD51, RAD51AP1, RAD54B, RALY,
RAN, RANGAP1, RB1, RBBP7, RBL1, RBM3, RBPJ, RECQL4, RELA, RFC1, RFC3, RFC4, RGS12, RLIM, RPS6KA1, RRM1, RRM2, SACK1D, SAT1, SESN1, SH3BP4, SIRT1, SIVA1, SKP2, SLC2A4,
SLC37A3, SMARCB1, SMC2, SMC4, SPC25, SPDL1, SRF, SRSF3, STMN1, SULF2, SUMO1, TAGLN2, TCF7L2, TFAM, TFB1M, TGFBI, TGFBR2, THBS1, TMEM43, TNFAIP8, TNFSF10, TOP2A, TOP2B, TPM3, TPX2,
TRAF4, TSPO, TTK, TUBB, TYMS, UBE2B, UBE2C, UBE2T, UHRF1, VEGFB, VIM, VRK1, WDHD1, WEE1, WNT5B, XPO1, YBX1, YWHAH, ZFP36L1

Study: PMC7689163
